Organism: Homo sapiens
Source: Enrichr library GeDiPNet 2023
Set type: genes associated with a disease
Resource: http://gedipnet.bicnirrh.res.in/

Genes (168):
ABCB4, ACTA2, ADCY3, AHR, ANKRD55, ANTXR2, ASAP2, ATG16L1, ATG5, ATXN2, BACH2, BANK1, BCL2L11, BCS1L, BSN, C17orf67, C1orf141, CARD9, CARINH, CCDC88B, CCR5AS, CD226, CD40, CD6, CDKAL1,
CEP43, CIITA, CLDN1, CLEC16A, CMC1, COL1A1, CPEB4, CREM, DAP, DCDC2, DCTN4, DELEC1, DENND1B, DNMT3A, EGR1, ERAP1, ERAP2, ERN1, ETS1, FAM177A1, FIBP, FNDC3A, FOXP1, FUT2, GAL3ST2,
GATD3, GBA1LP, GCKR, GLYAT, GNA12, GNGT2, GPR35, HDAC7, HIF1A, HIPK1, HLA-DQB1, IFIH1, IFNG-AS1, IFNGR2, IL10, IL18R1, IL19, IL1R1, IL21R, IL23R, IL27, IL2RA, IL6R, INAVA, INPP5A,
IRGM, ITCH, ITGAL, ITGB6, JAZF1, KCNIP1, KEAP1, KRT19, KSR1, LINC00598, LINC00824, LINC01147, LINC01620, LINC01967, LINC02213, LINC02863, LRRK2, MANBA, MIR4435-2HG, MMEL1, MST1, MYRF, NDFIP1, NFATC1, NFKB1,
NOD2, NOS2, NOTCH1, NPEPPS, NR5A2, NRAD1, NXPE1, OSMR, PARK7, PKIG, PLAU, PPP2R3C, PRDM1, PRKCB, PRKCQ, PRKD2, PTPN2, PTPN22, PUS10, RAVER1, RDX, REL-DT, RFX5, RFXANK, RFXAP,
RIC8B, RMI2, RPS6KB1, RTEL1-TNFRSF6B, SBNO2, SETD1A, SGSM1, SH2B3, SIK2, SIRAL2, SKAP2, SLC39A11, SLC9A8, SMAD3, SP110, SP140, SPMIP7, STAT3, STK11, TANGO6, TCF4, TEX41, TGFB2, THADA, TIMP1,
TLR4, TMEM258, TNFAIP3, TNFRSF14, TNFRSF1A, TNFRSF6B, TNIP1, TSPAN14, TYK2, UBASH3A, UBE2L3, UQCR10, WDR35, ZDHHC20P2, ZMIZ1, ZNF365, ZNF831, ZPBP2

Set: Cholangitis
